GO term: ankyrin binding
Species: Drosophila melanogaster
Database: Gene Ontology annotations
Description: Binding to ankyrin, a 200 kDa cytoskeletal protein that attaches other cytoskeletal proteins to integral membrane proteins.
Identifier: GO:0030506
Parent terms: is a cytoskeletal protein binding
Aspect: molecular function
Evidence codes: IDA direct assay; IEA electronic annotation; NAS non-traceable author statement

Genes annotated directly (2):
- beta-Spec (beta Spectrin): enables, IDA PMID:20573981; IEA
- nompC (no mechanoreceptor potential C): enables, NAS PMID:12647029
